# CXorf48

Organism: Homo sapiens
Source: Enrichr library BioPlex 2017
Set type: proteins that physically interact with the named protein or belong to its complex
Resource: http://bioplex.hms.harvard.edu/

Genes (12):
- VPS16 (VPS16 core subunit of CORVET and HOPS complexes)
- VPS41 (VPS41 subunit of HOPS complex)
- NOPCHAP1 (NOP protein chaperone 1)
- LRBA (LPS responsive beige-like anchor protein)
- VPS18 (VPS18 core subunit of CORVET and HOPS complexes)
- BLTP3B (bridge-like lipid transfer protein family member 3B)
- SYNM (synemin)
- CNOT11 (CCR4-NOT transcription complex subunit 11)
- CNOT10 (CCR4-NOT transcription complex subunit 10)
- USP4 (ubiquitin specific peptidase 4)
- MRRF (mitochondrial ribosome recycling factor)
- RPTOR (regulatory associated protein of MTOR complex 1)
